Organism: Homo sapiens
Source: Harmonizome dataset HMDB Metabolites of Enzymes
Set type: metabolite
Association: protein-metabolite associations by manual literature curation
Measurement: association by literature curation

Genes (34):
- APOA1 (apolipoprotein A1)
- APOA4 (apolipoprotein A4)
- APOA5 (apolipoprotein A5)
- APOB (apolipoprotein B)
- APOC3 (apolipoprotein C3)
- APOE (apolipoprotein E)
- CD36 (CD36 molecule (CD36 blood group))
- CEL (carboxyl ester lipase)
- CES1 (carboxylesterase 1)
- CETP (cholesteryl ester transfer protein)
- CPT1A (carnitine palmitoyltransferase 1A)
- CPT1B (carnitine palmitoyltransferase 1B)
- CPT2 (carnitine palmitoyltransferase 2)
- DGAT1 (diacylglycerol O-acyltransferase 1)
- DGAT2 (diacylglycerol O-acyltransferase 2)
- LIPA (lipase A, lysosomal acid type)
- LIPC (lipase C, hepatic type)
- LIPE (lipase E, hormone sensitive type)
- LIPF (lipase F, gastric type)
- LIPG (lipase G, endothelial type)
- LPL (lipoprotein lipase)
- MGLL (monoglyceride lipase)
- MOGAT1 (monoacylglycerol O-acyltransferase 1)
- MOGAT2 (monoacylglycerol O-acyltransferase 2)
- MOGAT3 (monoacylglycerol O-acyltransferase 3)
- MTTP (microsomal triglyceride transfer protein)
- P4HB (prolyl 4-hydroxylase subunit beta)
- PLB1 (phospholipase B1)
- PNLIP (pancreatic lipase)
- PNLIPRP1 (pancreatic lipase related protein 1)
- PNLIPRP2 (pancreatic lipase related protein 2 (gene/pseudogene))
- PNPLA3 (patatin like domain 3, 1-acylglycerol-3-phosphate O-acyltransferase)
- PNPLA4 (patatin like domain 4, phospholipase and triacylglycerol lipase)
- SLC27A1 (solute carrier family 27 member 1)

Gene list: TG(22:4(7Z,10Z,13Z,16Z)/22:5(7Z,10Z,13Z,16Z,19Z)/18:4(6Z,9Z,12Z,15Z))
Link: http://www.hmdb.ca/metabolites/HMDB54886
